dihydropteroate synthase activity
Schizosaccharomyces pombe, Gene Ontology annotations

Catalysis of the reaction: 2-amino-4-hydroxy-6-hydroxymethyl-7,8-dihydropteridine diphosphate + 4-aminobenzoate = diphosphate + dihydropteroate.

Identifier: GO:0004156
Parent terms: is a transferase activity, transferring alkyl or aryl (other than methyl) groups
Aspect: molecular function
Evidence codes: IBA biological aspect of ancestor; IEA electronic annotation

Genes annotated directly (1):
- fol1 (dihydropteroate synthase): enables, IEA; IBA
